Organism: Homo sapiens
Source: ChEA3 tissue library, heart
Content: genes co-expressed with the factor in samples of this tissue

Co-expressed genes (300):
MAP4K1 CA5A SLC52A1 TMEM145 HAP1 IL12RB1 RP11-648O15.1 SLC5A5 IDO2 AC016712.1 YWHAQP5 RP4-701O16.5 OR7D2 GTF2IP11 AL365202.1 IZUMO2 AL049794.1 CH17-60O17.11 IGHVII-44-2D IGHVII-23-1 RPS6P20 GPR82 RP11-44D5.1 RP5-1198O20.5 AC010287.1
NECTIN4-AS1 CSF2RA TMEM213 TMEM105 AC009060.1 MRPS17P1 TERB1 CTB-159G17.3 AL691477.1 RP11-809N15.3 AC004824.1 AC004824.2 RP11-346I3.2 AC007347.1 AC005086.2 AL645728.1 AC073657.1 AC073065.3 BCL2L14 TBC1D8B AL132640.1 NPFFR1 C15orf40 AC131263.1 BNIP3P28
AC090154.1 CLNK AC004953.1 AL353898.1 FCAR AC093826.1 CCL22 RP11-2I17.1 HERC2P8 DYDC1 HERC2P5 AC111200.2 SFI1 FCRL2 RP11-624J6.2 OLA1P2 MEFV RBM22P2 SAG PBOV1 FTLP6 NLRP12 ASB3 IGHVII-20-3 CFAP54
AP006285.1 AP006285.2 PCDHGB8P AC017081.1 AC017081.3 RP11-77H9.1 AL354828.2 SH2D3A HINFP GUSBP3 KIR3DX1 TMEM212 PCDHGA8 MOGAT3 AC008759.1 RP11-531F16.3 RP11-229P13.2 KCNG4 RHBG BRDT AC074019.2 IGHVII-30-43 ELOCP33 RBFOX3 AC107081.1
SIDT1 RP11-339B9.1 GLIPR1L2 ADGRD2 CDH18 RPL12P20 CTC-543D15.1 HMGB1P39 AC073072.1 AL023875.1 RP11-169L17.3 GINS3 MTRNR2L10 AIPL1 FAM221A AC073333.1 RP5-859M6.1 AC069542.1 RP13-198D9.4 PSMD10P2 AF111168.1 SLC25A21 CTB-134H23.3 PCDHGA9 SYTL1
ZPR1 PCDHGA5 RP11-382D8.5 IGHVII-28-2 ST18 CTB-159G17.4 ZNF26 BNIP3P37 PNLIPP1 ATP1A4 ZNF483 CTRC RP11-333E13.4 AL136097.1 DOCK8-AS1 PCDHGA6 AC018463.4 PCDHGB9P RP11-58E21.1 CFAP97D1 CD6 AC005086.1 RP11-709A23.2 BMP2KL CCL5
GUSBP5 TMEM154 CYP4F8 UNGP1 PDE6A MGC2752 RPS20P22 IARS2P1 RP11-536C10.3 CRX DNAJC5B VWA5B1 RP11-1113L8.6 CTC-539A10.7 RP11-44F14.1 ZNF396 GYG2P1 FLJ42102 RP11-454F8.2 LRRC57 VENTXP4 APOBEC3D RP11-777B9.5 CTD-2651B20.5 ACP7
NSG1 SPATA31G1 RLIMP1 PCDHGB3 INGX ZNF101 AP005901.1 MAPK9 RPL29P25 TMEM14EP SNX18P12 MYL10 CYP3A43 GS1-115G20.2 RP11-16E23.4 IRGM KRTAP9-6 ZNF788P FUT2 ATP5PDP4 PCDHGB1 INTS10 RP11-1348G14.1 AC012454.4 RP11-124D2.7
ZNF485 PGPEP1 KLRD1 CTD-2547L16.3 XKR9 PRRG4 AC092933.4 MESTP1 AC008914.1 SNX18P25 CIBAR1P2 OR7E94P HSCB MKRN5P AGO3 ZNF716 LDHBP1 CD22 RPL18AP3 ZNF430 COX6B2 RP11-34P1.1 TOR3A ARL17B RPL21P122
CTD-2540L5.9 MTRNR2L1 ANKRD62 ZNF674 RP11-358D17.1 E2F3P2 HNRNPA1P54 RP11-1070B7.3 SLC37A2 PCDHGB2 PRR23C SMG1P3 ZBTB8B SIGLEC15 AC010886.2 METTL21A RP11-192H23.4 METTL2B FBXL18 NOTO EML2 RPL7P41 SYCP1 HSPE1P11 NBEAL1
CCDC57 PHC3 AC005086.3 TMC1 RP11-315D13.1 RP11-397P13.6 RP11-317F20.2 IZUMO1 HELB RP11-347J14.4 SLC19A4P VSIG1 BTBD7P1 GAPDHP61 RALGAPA2 ZNF90P3 C1orf167 ZBTB25 C8orf34 TRMT10B TBC1D30 DDX3P1 KIAA0586 AC013474.4 AL360294.1
AC073551.1 MPV17L CEP112 ANO2 AC007256.5 ATP8A2P2 CFAP107 ZNF554 FFAR1 TPST2P1 RP11-8L18.3 RP11-294O2.1 PARP15 C6orf163 CSTL1 OPRD1 HTN3 CTCFL RNF125 MLANA TBC1D27P ZNF208 NCMAP RP11-15J10.8 SNX18P1Y

Transcription factor: SPIB (Spi-B transcription factor)
